Organism: Homo sapiens
Source: miEAA, miRPathDB GO Biological process mature

microRNAs (1):
- hsa-miR-200b-3p

microRNA set: integrin activation
